Organism: Bos taurus
Source: Gene Ontology annotations
Aspect: biological process
Evidence codes: IEA electronic annotation; ISS sequence or structural similarity

Genes annotated directly (3):
- RPS6KB1 (ribosomal protein S6 kinase B1): involved in, IEA; ISS
- GSK3B (glycogen synthase kinase 3 beta): involved in, IEA
- DEPTOR (DEP domain containing MTOR interacting protein): involved in, IEA

GO term: negative regulation of TORC2 signaling
Any process that stops, prevents or reduces the frequency, rate or extent of TORC2 signaling.
Identifier: GO:1903940
Synonyms: down regulation of TORC2 signal transduction; down regulation of TORC2 signaling; down-regulation of TORC2 signal transduction; down-regulation of TORC2 signaling; downregulation of TORC2 signal transduction; downregulation of TORC2 signaling
Parent terms: is a negative regulation of TOR signaling; is a regulation of TORC2 signaling
Regulates: negatively regulates TORC2 signaling
